Organism: Homo sapiens
Source: Enrichr library GO Biological Process 2026
Set type: genes annotated to a Gene Ontology biological process
Resource: http://www.geneontology.org/

Genes (11):
- CAB39 (calcium binding protein 39)
- CALHM1 (calcium homeostasis modulator 1)
- CTTNBP2NL (CTTNBP2 N-terminal like)
- FFAR4 (free fatty acid receptor 4)
- OCLN (occludin)
- OSR1 (odd-skipped related transcription factor 1)
- PRKCB (protein kinase C beta)
- SCN10A (sodium voltage-gated channel alpha subunit 10)
- STK39 (serine/threonine kinase 39)
- TRIB3 (tribbles pseudokinase 3)
- WWP2 (WW domain containing E3 ubiquitin protein ligase 2)

Gene list: Regulation of Transmembrane Transport (GO:0034762)
